# Genitourinary Neoplasms

Organism: Homo sapiens
Source: DisGeNET, all sources
Class: Neoplastic Process

Score 0.3 or more (3):
TP53, CDKN2A, WNT7A

Score below 0.1, mostly text-mined (6):
BCL2, DHCR24, GATA3, HSP90AA1, XAF1, CDC73

UMLS: C0042065
